Organism: Mus musculus
Source: Alliance of Genome Resources curated wild-type expression
Aspect: anatomical structure

Genes expressed here (7):
- Cntn5 (contactin 5): (TS28, RNA in situ) PMID:28346043; (TS28, immunohistochemistry) PMID:28346043
- Cygb (cytoglobin): (TS28, RNA in situ) PMID:16899760
- Efna5 (ephrin A5): (TS27, RNA in situ) PMID:10781950; (TS28, RNA in situ) PMID:10781950
- Epha5 (Eph receptor A5): (TS28, knock-in reporter) PMID:19326470
- Hspb8 (heat shock protein family B (small) member 8): (TS28, RNA in situ) PMID:22213583
- Mef2a (myocyte enhancer factor 2A): (TS28, immunohistochemistry) PMID:9013788
- Usp8 (ubiquitin specific peptidase 8): (TS28, immunohistochemistry) PMID:20633544

Structure: lateral mammillary nucleus
Identifier: EMAPA:35481
Parent terms: is a brain nucleus; part of mammillary body
